GO term: glucuronylgalactosylproteoglycan 4-beta-N-acetylgalactosaminyltransferase activity
Species: Caenorhabditis elegans
Database: Gene Ontology annotations
Description: Catalysis of the reaction: D-glucuronyl-1,3-beta-D-galactosylproteoglycan + UDP-N-acetylgalactosamine = N-acetyl-D-galactosaminyl-1,4-beta-D-glucuronyl-1,3-beta-D-galactosylproteoglycan + UDP.
Identifier: GO:0047237
Synonyms: glucuronylgalactosylproteoglycan beta-1,4-N-acetylgalactosaminyltransferase activity; N-acetylgalactosaminyltransferase I activity
Parent terms: is a acetylgalactosaminyltransferase activity
Aspect: molecular function
Evidence codes: EXP inferred from experiment; IEA electronic annotation

Genes annotated directly (1):
- sqv-5 (Chondroitin sulfate synthase sqv-5;Hexosyltransferase): enables, EXP PMID:12761549; EXP PMID:12761550; IEA
